# PMC7426400-Data Sheet 1.docx-23-CEBPD CEBPD

Organism: Homo sapiens
Source: Enrichr library Rummagene transcription factors
Set type: gene sets mined from supplementary tables of open-access papers
Resource: https://rummagene.com/

Genes (10):
- RXRA (retinoid X receptor alpha)
- TAL1 (TAL bHLH transcription factor 1, erythroid differentiation factor)
- MYBL2 (MYB proto-oncogene like 2)
- SREBF2 (sterol regulatory element binding transcription factor 2)
- E2F6 (E2F transcription factor 6)
- GATA2 (GATA binding protein 2)
- YY1 (YY1 transcription factor)
- IRF3 (interferon regulatory factor 3)
- NR2F2 (nuclear receptor subfamily 2 group F member 2)
- EZH2 (enhancer of zeste 2 polycomb repressive complex 2 subunit)

Study: PMC7426400
